Organism: Homo sapiens
Source: miEAA, miRTarBase mature

microRNAs (3):
hsa-miR-126-3p, hsa-miR-181a-5p, hsa-miR-378a-3p

microRNA set: PGR
